Gene set: C15orf24
Species: Homo sapiens
Database: Enrichr library BioPlex 2017
Set type: proteins that physically interact with the named protein or belong to its complex
Resource: http://bioplex.hms.harvard.edu/

Genes (17):
- EMC2 (ER membrane protein complex subunit 2)
- EMC10 (ER membrane protein complex subunit 10)
- PDIA4 (protein disulfide isomerase family A member 4)
- EMC1 (ER membrane protein complex subunit 1)
- EMC9 (ER membrane protein complex subunit 9)
- EMC3 (ER membrane protein complex subunit 3)
- SLC4A8 (solute carrier family 4 member 8)
- TRDN (triadin)
- KLHL22 (kelch like family member 22)
- GPR6 (G protein-coupled receptor 6)
- IFNA21 (interferon alpha 21)
- SLC18A1 (solute carrier family 18 member A1)
- MMGT1 (membrane magnesium transporter 1)
- KLK6 (kallikrein related peptidase 6)
- EMC4 (ER membrane protein complex subunit 4)
- P2RX4 (purinergic receptor P2X 4)
- EMC8 (ER membrane protein complex subunit 8)
